Organism: Homo sapiens
Source: Enrichr library Rummagene signatures
Set type: gene sets mined from supplementary tables of open-access papers
Resource: https://rummagene.com/

Labelled up (53):
- ACSL1 (acyl-CoA synthetase long chain family member 1)
- ADGRG1 (adhesion G protein-coupled receptor G1)
- ALPK2 (alpha kinase 2)
- ANGPTL4 (angiopoietin like 4)
- ASNS (asparagine synthetase (glutamine-hydrolyzing))
- CEBPG (CCAAT enhancer binding protein gamma)
- CHAC1 (ChaC glutathione specific gamma-glutamylcyclotransferase 1)
- CLGN (calmegin)
- CPT1A (carnitine palmitoyltransferase 1A)
- CPT2 (carnitine palmitoyltransferase 2)
- CREB3L3 (cAMP responsive element binding protein 3 like 3)
- CYP2B6 (cytochrome P450 family 2 subfamily B member 6)
- CYP2J2 (cytochrome P450 family 2 subfamily J member 2)
- CYP4A11 (cytochrome P450 family 4 subfamily A member 11)
- CYP4A22 (cytochrome P450 family 4 subfamily A member 22)
- DCLK1 (doublecortin like kinase 1)
- ELF3 (E74 like ETS transcription factor 3)
- ERICH5 (glutamate rich 5)
- FAM241A (family with sequence similarity 241 member A)
- FGF21 (fibroblast growth factor 21)
- GALT (galactose-1-phosphate uridylyltransferase)
- HADHA (hydroxyacyl-CoA dehydrogenase trifunctional multienzyme complex subunit alpha)
- HADHB (hydroxyacyl-CoA dehydrogenase trifunctional multienzyme complex subunit beta)
- HMGCS2 (3-hydroxy-3-methylglutaryl-CoA synthase 2)
- HMOX1 (heme oxygenase 1)
- IFRD1 (interferon related developmental regulator 1)
- INHBE (inhibin subunit beta E)
- ITPKA (inositol-trisphosphate 3-kinase A)
- KLF11 (KLF transcription factor 11)
- LRRC31 (leucine rich repeat containing 31)
- LTBP1 (latent transforming growth factor beta binding protein 1)
- LYRM1 (LYR motif containing 1)
- PCK1 (phosphoenolpyruvate carboxykinase 1)
- PDK4 (pyruvate dehydrogenase kinase 4)
- PEX11A (peroxisomal biogenesis factor 11 alpha)
- PHGDH (phosphoglycerate dehydrogenase)
- PLIN1 (perilipin 1)
- PLIN2 (perilipin 2)
- PLIN4 (perilipin 4)
- POR (cytochrome p450 oxidoreductase)
- PSAT1 (phosphoserine aminotransferase 1)
- RARRES1 (retinoic acid receptor responder 1)
- RND3 (Rho family GTPase 3)
- SH3BGRL2 (SH3 domain binding glutamate rich protein like 2)
- SLC16A13 (solute carrier family 16 member 13)
- SLC25A30 (solute carrier family 25 member 30)
- SLC27A2 (solute carrier family 27 member 2)
- SLC7A11 (solute carrier family 7 member 11)
- SLCO2A1 (solute carrier organic anion transporter family member 2A1)
- SULT1B1 (sulfotransferase family 1B member 1)
- TRIM31 (tripartite motif containing 31)
- TXNIP (thioredoxin interacting protein)
- YARS1 (tyrosyl-tRNA synthetase 1)

Gene list: PMC7415755-204 2020 2808 MOESM2 ESM.xlsx-significant genes-PFOA 24 Up
Study: PMC7415755
